# melanin biosynthetic process

Organism: Drosophila melanogaster
Source: Gene Ontology annotations
Aspect: biological process
Evidence codes: IEA electronic annotation; IMP mutant phenotype

The chemical reactions and pathways resulting in the formation of melanins, pigments largely of animal origin. High molecular weight polymers of indole quinone, they are irregular polymeric structures and are divided into three groups: allomelanins in the plant kingdom and eumelanins and phaeomelanins in the animal kingdom.

Genes annotated directly (4):
- stw (straw): involved in, IMP PMID:21138977
- yellow-f (yellow-f): involved in, IEA
- yellow-f2 (yellow-f2): involved in, IEA
- yellow-h (yellow-h): involved in, IEA

Further genes annotated to more specific terms (2):
- Slc45-1 (Solute carrier family 45 member 1)
- lovit (loss of visual transmission)

Identifier: GO:0042438
Synonyms: melanin anabolism; melanin biosynthesis; melanin formation; melanin synthesis
Parent terms: is a melanin metabolic process; is a secondary metabolite biosynthetic process; is a pigment biosynthetic process; is a phenol-containing compound biosynthetic process
Child terms with annotated genes: melanin biosynthetic process from tyrosine (5)
